Organism: Homo sapiens
Source: miEAA, miRPathDB GO Biological process mature

microRNAs (51):
- hsa-miR-1-3p
- hsa-miR-101-3p
- hsa-miR-105-5p
- hsa-miR-107
- hsa-miR-124-3p
- hsa-miR-125a-5p
- hsa-miR-126-3p
- hsa-miR-128-3p
- hsa-miR-132-3p
- hsa-miR-133b
- hsa-miR-138-5p
- hsa-miR-140-5p
- hsa-miR-144-3p
- hsa-miR-144-5p
- hsa-miR-145-5p
- hsa-miR-149-5p
- hsa-miR-155-5p
- hsa-miR-17-3p
- hsa-miR-181a-5p
- hsa-miR-181b-5p
- hsa-miR-184
- hsa-miR-185-5p
- hsa-miR-198
- hsa-miR-199a-3p
- hsa-miR-199a-5p
- hsa-miR-200b-3p
- hsa-miR-200c-3p
- hsa-miR-203a-3p
- hsa-miR-204-5p
- hsa-miR-206
- hsa-miR-21-5p
- hsa-miR-218-5p
- hsa-miR-22-3p
- hsa-miR-223-3p
- hsa-miR-27a-3p
- hsa-miR-296-5p
- hsa-miR-29b-3p
- hsa-miR-29c-3p
- hsa-miR-31-5p
- hsa-miR-33a-5p
- hsa-miR-34a-5p
- hsa-miR-3690
- hsa-miR-378b
- hsa-miR-422a
- hsa-miR-429
- hsa-miR-451a
- hsa-miR-518a-5p
- hsa-miR-543
- hsa-miR-574-3p
- hsa-miR-625-3p
- hsa-miR-9-5p

microRNA set: positive regulation of epithelial cell migration
